Gene list: MP:0000854 abnormal cerebellum development
Species: Mus musculus
Database: Enrichr library MGI Mammalian Phenotype 2017
Set type: genes associated with a phenotype

Genes (26):
Foxc1 Tmem176b Dner Sun1 Pou1f1 Lmx1a En2 Gas1 Reln Gbx2 Skor2 Grid2 Kcnj6 Unc5c Zic1 Casp3 Ntrk2 En1 Pura Ptf1a Zfp423 Abl1 Wnt1 Nr1d1 Htt
Frs2
